Set: abnormal b-1 b cell morphology
Species: Mus musculus (genes given as human orthologs)
Database: Harmonizome dataset MPO Gene-Phenotype Associations
Description: any structural anomaly of the subset of B cells found predominantly in the peritoneum, pleural cavities, and spleen, and are enriched for self-reactivity; B-1 B cells are thought to be the primary source of natural IgM immunoglobulin, that is, IgM produced in large quantities without prior antigenic stimulation and generally reactive against various microorganisms, as well as the source of T-independent IgA immunoglobulin in the mucosal areas (Mammalian Phenotype Ontology, MP_0004940)
Link: http://www.informatics.jax.org/searches/Phat.cgi?id=MP:0004940
Set type: phenotype
Association: gene-phenotype associations from phenotyping studies of knockout mice
Measurement: association by various assays depending on phenotype

Genes (71):
ARHGEF1, ARID3A, ATP11C, AVPR1A, BANK1, BCL10, BLNK, BST1, BTK, CARD11, CCR6, CD19, CD22, CD72, CD79A, CD79B, CD81, CDH17, CR2, CYLD, DAPP1, DLL1, DOCK8, EBF1, ETS1,
FCMR, FNIP1, GIMAP1-GIMAP5, HAX1, IGHM, IGLL1, IKZF1, IL5, IL5RA, IL6ST, IL7R, IRF8, LILRB3, LNX1, LTA, LYN, MALT1, MIR150, MS4A1, MYB, NFKB2, NFKBID, NOTCH2, PAX5, PDCD1,
PFDN1, PIK3AP1, PIK3CD, PLCL2, POU2F2, PRKCB, PTPN2, SAMSN1, SEMA4D, SFN, SH2B2, SH3BP2, SIAE, SIGLEC10, SPI1, SPNS2, SPPL2A, THEMIS, TLR8, VAV1, ZEB1
